# Leber congenital amaurosis 6

Organism: Mus musculus
Source: Rat Genome Database disease ontology annotations
Evidence codes: IAGP association of genotype and phenotype; ISO sequence orthology

A Leber congenital amaurosis that is characterized by early photophobia, hypermetropia less than +7 diopters, and visual acuity in the range of 20/400 to count fingers and has material basis in mutation in the RPGRIP1 gene on chromosome 14q11.

Genes annotated directly (2):
- Rpgrip1 (retinitis pigmentosa GTPase regulator interacting protein 1): IAGP from MouseDO; ISO from CTD; ISO from OMIM; 1 more
- Mks1 (MKS transition zone complex subunit 1): ISO from ClinVar PMID:17397051

Identifier: DOID:0110329
Synonyms: LCA6
Parent terms: is a autosomal recessive disease; is a Leber congenital amaurosis
